microRNA set: protein localization to cilium (GO:0061512)
Species: Mus musculus
Database: miEAA, GO Annotations indirect mature

microRNAs (47):
- mmu-let-7b-5p
- mmu-miR-10a-5p
- mmu-miR-10b-5p
- mmu-miR-1195
- mmu-miR-1199-5p
- mmu-miR-124-3p
- mmu-miR-1306-5p
- mmu-miR-139-5p
- mmu-miR-181a-5p
- mmu-miR-181b-5p
- mmu-miR-181c-5p
- mmu-miR-181d-5p
- mmu-miR-1896
- mmu-miR-1912-3p
- mmu-miR-1943-5p
- mmu-miR-1946a
- mmu-miR-1946b
- mmu-miR-195a-5p
- mmu-miR-19b-3p
- mmu-miR-223-3p
- mmu-miR-26a-5p
- mmu-miR-298-5p
- mmu-miR-3082-5p
- mmu-miR-3089-5p
- mmu-miR-339-5p
- mmu-miR-3474
- mmu-miR-363-5p
- mmu-miR-377-3p
- mmu-miR-425-5p
- mmu-miR-434-3p
- mmu-miR-467f
- mmu-miR-509-5p
- mmu-miR-5107-5p
- mmu-miR-5135
- mmu-miR-546
- mmu-miR-582-5p
- mmu-miR-665-3p
- mmu-miR-669m-3p
- mmu-miR-690
- mmu-miR-692
- mmu-miR-706
- mmu-miR-709
- mmu-miR-759
- mmu-miR-7b-5p
- mmu-miR-804
- mmu-miR-876-5p
- mmu-miR-9-5p
